receptor localization to non-motile cilium (GO:0097500)
Caenorhabditis elegans, WormEnrichr library Coexpression Predicted GO Biological Process 2018

Set type: genes predicted for the term from their co-expression with genes already linked to it

Genes (200):
T09F5.1, lin-44, B0198.3, gcy-33, mks-6, lgc-26, unc-38, mab-9, abch-1, twk-35, hlh-34, lpr-1, mig-1, F47G4.4, aqp-4, W09D10.5, bbs-2, R05G6.5, egl-1, unc-4, sgn-1, bbs-8, gcy-32, lpr-6, mdl-1,
nphp-1, vps-25, tbx-2, cdh-3, ptp-3, che-2, unc-14, marc-4, ift-74, mcp-1, mksr-1, lgc-23, K07C11.10, che-12, W03F9.4, cng-3, madd-4, calf-1, tmem-218, ceh-22, abcx-1, jnk-1, exc-7, clhm-1, sup-9,
aat-3, ZK792.7, lgc-25, dyf-1, F48F7.3, cav-2, unc-3, mksr-2, bro-1, zag-1, unc-69, osm-5, ehn-3, daf-10, ift-81, xbx-1, vab-3, glr-1, nab-1, lin-31, bus-18, lin-11, ifta-2, lad-2, ric-19,
lim-7, sol-1, fax-1, mapk-15, slc-17.1, daf-19, egl-30, F57B9.1, Y71F9AR.2, C56G2.4, jkk-1, phy-4, bug-1, dyf-6, rabr-1, nphp-4, unc-42, aptf-1, ceh-6, cmk-1, nhr-258, rrc-1, lgc-4, osm-12, sfrp-1,
sym-2, erd-2.1, cup-4, twk-11, srh-127, aexr-2, rgs-3, ceh-28, rab-28, ift-139, cpna-5, unc-6, lim-4, T06C12.12, dma-1, cdkl-1, mks-3, cka-2, hlh-13, che-11, egl-38, nhx-1, kap-1, hlh-6, ets-5,
ttx-1, lgc-28, arl-3, ceh-34, bus-17, nhr-23, unc-30, nipi-4, twf-2, F10E7.9, plx-2, syd-1, dsc-1, mls-1, acy-1, glr-8, unc-122, ceh-31, ceh-48, che-13, rgs-1, mec-3, ift-20, R07B7.9, inpp-1,
osm-6, ikb-1, ldb-1, galt-1, hlh-15, srh-25, mps-2, tba-6, Y38C1AB.1, bbs-1, F14B4.1, ast-1, ccep-290, unc-98, unc-115, acr-14, mks-1, mks-2, fmi-1, egl-46, lgc-20, gcy-8, gcy-36, mks-5, nsy-4,
mab-21, his-41, Y57G11C.22, tap-1, T22F3.12, nmgp-1, pha-2, ces-1, dep-1, col-121, strm-1, unc-86, F26E4.3, tmem-231, lpr-4, B0205.4, dyf-18, rhgf-2, hch-1, jbts-14, lgc-27, col-105, dhhc-11, mig-17, pst-2
